Organism: Mus musculus
Source: miEAA, NPInter mature

microRNAs (4):
mmu-miR-351-5p, mmu-miR-6240, mmu-miR-706, mmu-miR-1949

microRNA set: Snora57
